NON-IMMUNE HYDROPS FETALIS
Homo sapiens, Enrichr library ClinVar 2025

Set type: genes associated with a disease
Resource: https://www.ncbi.nlm.nih.gov/clinvar/

Genes (15):
- DHCR24 (24-dehydrocholesterol reductase)
- LZTR1 (leucine zipper like post translational regulator 1)
- LRRC56 (leucine rich repeat containing 56)
- PTPN11 (protein tyrosine phosphatase non-receptor type 11)
- NEB (nebulin)
- BCL11B (BCL11 transcription factor B)
- SHOC2 (SHOC2 leucine rich repeat scaffold protein)
- PIEZO1 (piezo type mechanosensitive ion channel component 1 (Er blood group))
- HRAS (HRas proto-oncogene, GTPase)
- GUSB (glucuronidase beta)
- DNAH9 (dynein axonemal heavy chain 9)
- FLT4 (fms related receptor tyrosine kinase 4)
- MYRF (myelin regulatory factor)
- HBA2 (hemoglobin subunit alpha 2)
- FOXC2 (forkhead box C2)
